CEMIP
Homo sapiens, miEAA, miRTarBase mature

microRNAs (3):
hsa-miR-124-3p, hsa-miR-188-5p, hsa-miR-216a-5p
